# COL4A5

Organism: Homo sapiens
Source: Harmonizome dataset Pathway Commons Protein-Protein Interactions
Set type: interacting protein
Association: protein-protein associations from low-throughput or high-throughput protein-protein interaction data
Measurement: association by data aggregation

collagen, type IV, alpha 5. This gene encodes one of the six subunits of type IV collagen, the major structural component of basement membranes. Mutations in this gene are associated with X-linked Alport syndrome, also known as hereditary nephritis. Like the other members of the type IV collagen gene family, this gene is organized in a head-to-head conformation with another type IV collagen gene so that each gene pair shares a common promoter. Alternatively spliced transcript variants have been identified for this gene. [provided by RefSeq, Aug 2010] (NCBI Entrez Gene Database, 1287)

Genes (59):
- CCT2 (chaperonin containing TCP1 subunit 2)
- STRN (striatin)
- HABP2 (hyaluronan binding protein 2)
- SERPINE2 (serpin family E member 2)
- P3H1 (prolyl 3-hydroxylase 1)
- PLOD3 (procollagen-lysine,2-oxoglutarate 5-dioxygenase 3)
- STRIP1 (striatin interacting protein 1)
- ANTXR2 (ANTXR cell adhesion molecule 2)
- CTTNBP2 (cortactin binding protein 2)
- CCT8 (chaperonin containing TCP1 subunit 8)
- FN1 (fibronectin 1)
- VHL (von Hippel-Lindau tumor suppressor)
- FYN (FYN proto-oncogene, Src family tyrosine kinase)
- CTTNBP2NL (CTTNBP2 N-terminal like)
- PPP2R1B (protein phosphatase 2 scaffold subunit Abeta)
- MOB4 (MOB family member 4, phocein)
- ITGAV (integrin subunit alpha V)
- CCT5 (chaperonin containing TCP1 subunit 5)
- PPIB (peptidylprolyl isomerase B)
- PLOD2 (procollagen-lysine,2-oxoglutarate 5-dioxygenase 2)
- FGFR1OP2 (FGFR1 oncogene partner 2)
- CD93 (CD93 molecule)
- MMP9 (matrix metallopeptidase 9)
- SIKE1 (suppressor of IKBKE 1)
- RUVBL2 (RuvB like AAA ATPase 2)
- STRN3 (striatin 3)
- CRTAP (cartilage associated protein)
- CCT3 (chaperonin containing TCP1 subunit 3)
- COLGALT1 (collagen beta(1-O)galactosyltransferase 1)
- PGAM5 (PGAM family member 5, mitochondrial serine/threonine protein phosphatase)
- KLK6 (kallikrein related peptidase 6)
- ELAVL1 (ELAV like RNA binding protein 1)
- TCP1 (t-complex 1)
- SMN2 (survival of motor neuron 2, centromeric)
- DCN (decorin)
- STRIP2 (striatin interacting protein 2)
- P3H2 (prolyl 3-hydroxylase 2)
- RNF10 (ring finger protein 10)
- DNAJA2 (DnaJ heat shock protein family (Hsp40) member A2)
- MATN2 (matrilin 2)
- PDCD10 (programmed cell death 10)
- APP (amyloid beta precursor protein)
- STRN4 (striatin 4)
- CCT4 (chaperonin containing TCP1 subunit 4)
- PLOD1 (procollagen-lysine,2-oxoglutarate 5-dioxygenase 1)
- CCT7 (chaperonin containing TCP1 subunit 7)
- TK1 (thymidine kinase 1)
- CCT6A (chaperonin containing TCP1 subunit 6A)
- OSM (oncostatin M)
- TAF1 (TATA-box binding protein associated factor 1)
- COLGALT2 (collagen beta(1-O)galactosyltransferase 2)
- STK24 (serine/threonine kinase 24)
- FBLN2 (fibulin 2)
- ANXA7 (annexin A7)
- CDKN1A (cyclin dependent kinase inhibitor 1A)
- SLMAP (sarcolemma associated protein)
- NR1H2 (nuclear receptor subfamily 1 group H member 2)
- DAZAP2 (DAZ associated protein 2)
- P3H3 (prolyl 3-hydroxylase 3)

Link: http://www.ncbi.nlm.nih.gov/gene/1287
